# base-excision repair (GO:0006284)

Organism: Caenorhabditis elegans
Source: WormEnrichr library GO Biological Process AutoRIF
Set type: genes linked to the term through PubMed papers that mention both

Genes (44):
apn-1, atz-1, brap-2, brc-1, brc-2, brd-1, cku-80, cosa-1, csb-1, daf-16, dog-1, dpy-27, elt-2, exo-1, exo-3, fan-1, fcd-2, gen-1, him-6, htp-3, hus-1, lig-4, lys-4, mpk-1, mrt-1,
mus-81, nth-1, pmk-1, R01H2.2, rad-51, set-1, set-2, sgo-1, skn-1, slx-1, smc-3, smc-4, smo-1, syp-3, ung-1, wrn-1, xpa-1, xpc-1, xpf-1
